Organism: Homo sapiens
Source: Enrichr library lncHUB lncRNA Co-Expression
Set type: genes whose expression correlates most with the named gene across public RNA-seq samples
Resource: https://amp.pharm.mssm.edu/lnchub/

Genes (100):
- ABHD6 (abhydrolase domain containing 6, acylglycerol lipase)
- ADHFE1 (alcohol dehydrogenase iron containing 1)
- AMDHD2 (amidohydrolase domain containing 2)
- AP1M1 (adaptor related protein complex 1 subunit mu 1)
- APOE (apolipoprotein E)
- ATOX1 (antioxidant 1 copper chaperone)
- ATP6V0A1 (ATPase H+ transporting V0 subunit a1)
- C10orf90 (chromosome 10 open reading frame 90)
- C16orf86 (chromosome 16 open reading frame 86)
- CAMK1 (calcium/calmodulin dependent protein kinase I)
- CAPN3 (calpain 3)
- CCDC159 (coiled-coil domain containing 159)
- CD99L2 (CD99 molecule like 2)
- CDIP1 (cell death inducing p53 target 1)
- CEMP1 (cementum protein 1)
- CLCN7 (Cl-/H+ antiporter 7)
- COPRS (coordinator of PRMT5 and differentiation stimulator)
- COQ10A (coenzyme Q10A)
- CTSF (cathepsin F)
- CYP27A1 (cytochrome P450 family 27 subfamily A member 1)
- DEXI (Dexi homolog)
- DPP7 (dipeptidyl peptidase 7)
- DUSP3 (dual specificity phosphatase 3)
- ECI2 (enoyl-CoA delta isomerase 2)
- EIF4EBP3 (eukaryotic translation initiation factor 4E binding protein 3)
- EMC7 (ER membrane protein complex subunit 7)
- EPM2A (EPM2A glucan phosphatase, laforin)
- ETFB (electron transfer flavoprotein subunit beta)
- FLYWCH1 (FLYWCH-type zinc finger 1)
- FN3K (fructosamine 3 kinase)
- GALT (galactose-1-phosphate uridylyltransferase)
- GAMT (guanidinoacetate N-methyltransferase)
- GATB (glutamyl-tRNA amidotransferase subunit B)
- GATD3 (glutamine amidotransferase class 1 domain containing 3)
- GATD3B
- GLMP (glycosylated lysosomal membrane protein)
- GNG7 (G protein subunit gamma 7)
- GNPTG (N-acetylglucosamine-1-phosphate transferase subunit gamma)
- GPR143 (G protein-coupled receptor 143)
- HABP4 (hyaluronan binding protein 4)
- HAGH (hydroxyacylglutathione hydrolase)
- HS1BP3 (HCLS1 binding protein 3)
- HSD17B14 (hydroxysteroid 17-beta dehydrogenase 14)
- IFFO1 (intermediate filament family orphan 1)
- JAZF1 (JAZF zinc finger 1)
- KLF15 (KLF transcription factor 15)
- LMF1 (lipase maturation factor 1)
- LYPLAL1 (lysophospholipase like 1)
- MARCHF2 (membrane associated ring-CH-type finger 2)
- MBLAC1 (metallo-beta-lactamase domain containing 1)
- MCOLN1 (mucolipin TRP cation channel 1)
- MICOS13 (mitochondrial contact site and cristae organizing system subunit 13)
- NAGLU (N-acetyl-alpha-glucosaminidase)
- NAPA (NSF attachment protein alpha)
- NDUFAF1 (NADH:ubiquinone oxidoreductase complex assembly factor 1)
- NDUFS7 (NADH:ubiquinone oxidoreductase core subunit S7)
- NFKBIL1 (NFKB inhibitor like 1)
- PIP4P2 (phosphatidylinositol-4,5-bisphosphate 4-phosphatase 2)
- PLA2G4C (phospholipase A2 group IVC)
- PLPP7 (phospholipid phosphatase 7 (inactive))
- PLPPR2 (phospholipid phosphatase related 2)
- PNMA6A (PNMA family member 6A)
- POLR3GL (RNA polymerase III subunit GL)
- PPP6R2 (protein phosphatase 6 regulatory subunit 2)
- PSEN2 (presenilin 2)
- RAB24 (RAB24, member RAS oncogene family)
- RENBP (renin binding protein)
- RNF14 (ring finger protein 14)
- RSAD1 (radical S-adenosyl methionine domain containing 1)
- SAT2 (spermidine/spermine N1-acetyltransferase family member 2)
- SDSL (serine dehydratase like)
- SHC2 (SHC adaptor protein 2)
- SIL1 (SIL1 nucleotide exchange factor)
- SIRT4 (sirtuin 4)
- SLC6A17 (solute carrier family 6 member 17)
- SMIM29 (small integral membrane protein 29)
- SMPD1 (sphingomyelin phosphodiesterase 1)
- SNRNP35 (small nuclear ribonucleoprotein U11/U12 subunit 35)
- ST3GAL3 (ST3 beta-galactoside alpha-2,3-sialyltransferase 3)
- STKLD1 (serine/threonine kinase like domain containing 1)
- STOML1 (stomatin like 1)
- STRADB (STE20 related adaptor beta)
- TBC1D17 (TBC1 domain family member 17)
- TEX56P (testis expressed 56, pseudogene)
- TIGD6 (tigger transposable element derived 6)
- TMEM120A (transmembrane protein 120A)
- TNFRSF14 (TNF receptor superfamily member 14)
- TOLLIP (toll interacting protein)
- TOM1 (target of myb1 membrane trafficking protein)
- TOMM40L (translocase of outer mitochondrial membrane 40 like)
- TXNRD2 (thioredoxin reductase 2)
- UBXN6 (UBX domain protein 6)
- UCK1 (uridine-cytidine kinase 1)
- UROD (uroporphyrinogen decarboxylase)
- VAT1 (vesicle amine transport 1)
- VPS18 (VPS18 core subunit of CORVET and HOPS complexes)
- WBP2 (WW domain binding protein 2)
- WDR13 (WD repeat domain 13)
- WDR81 (WD repeat domain 81)
- ZNF576 (zinc finger protein 576)

Set: PLA2G4C-AS1
